GO term: fructose:sodium symporter activity
Species: Homo sapiens
Database: Gene Ontology annotations
Description: Enables the transfer of a solute or solutes from one side of a membrane to the other according to the reaction: D-fructose(out) + Na+(out) = D-fructose(in) + Na+(in).
Identifier: GO:0140930
Parent terms: is a fructose transmembrane transporter activity; is a carbohydrate:monoatomic cation symporter activity; is a solute:sodium symporter activity
Aspect: molecular function
Evidence codes: IBA biological aspect of ancestor; IDA direct assay; IEA electronic annotation

Genes annotated directly (1):
- SLC5A10 (solute carrier family 5 member 10): enables, IDA PMID:22212718; IDA PMID:23451068; IBA; IEA
